# TG(18:3(6Z,9Z,12Z)/18:2(9Z,12Z)/20:5(5Z,8Z,11Z,14Z,17Z))

Organism: Homo sapiens
Source: Harmonizome dataset HMDB Metabolites of Enzymes
Set type: metabolite
Association: protein-metabolite associations by manual literature curation
Measurement: association by literature curation

Genes (34):
MOGAT2, PNLIP, P4HB, CPT1A, SLC27A1, CETP, CD36, APOA4, APOE, MTTP, MOGAT3, MGLL, CPT1B, CEL, APOB, DGAT1, PNLIPRP2, CES1, APOC3, LPL, PNPLA4, LIPF, APOA1, LIPG, APOA5,
LIPE, PNPLA3, MOGAT1, LIPA, PLB1, CPT2, PNLIPRP1, DGAT2, LIPC

Link: http://www.hmdb.ca/metabolites/HMDB53065
